vitamin transport
Mus musculus, miEAA, miRPathDB GO Biological process mature

microRNAs (2):
mmu-miR-141-3p mmu-miR-200a-3p
